Organism: Mus musculus
Source: MSigDB 2026.2.Mm, GO cellular component

Members (212):
2310079G19Rik, Adora2a, Bbln, Bcas3, Bfsp1, Bfsp2, Carmil1, Carmil2, Casp14, Cldn11, Clk3, Csnk1a1, Des, Disc1, Dmd, Dsp, Dst, Dtna, Dyrk1a, Eif6, Eppk1, Evpl, Exd2, Fam83h, Fbf1,
Gfap, Gja1, Gm5414, Gm5478, Gm5849, Gper1, Gsn, Hoxa13, Hsdl1, Hspa8, Htr2a, Ina, Ing4, Jup, Katnal2, Krt1, Krt10, Krt12, Krt13, Krt14, Krt15, Krt16, Krt17, Krt18, Krt19,
Krt2, Krt20, Krt23, Krt24, Krt25, Krt26, Krt27, Krt28, Krt31, Krt32, Krt33a, Krt33b, Krt34, Krt35, Krt36, Krt39, Krt4, Krt40, Krt42, Krt5, Krt6a, Krt6b, Krt7, Krt71, Krt72,
Krt73, Krt75, Krt76, Krt77, Krt78, Krt79, Krt8, Krt80, Krt81, Krt82, Krt83, Krt84, Krt85, Krt86, Krt87, Krt9, Krt90, Krtap1-3, Krtap1-4, Krtap1-5, Krtap10-10, Krtap10-21, Krtap10-22, Krtap10-23, Krtap10-24,
Krtap10-26, Krtap10-27, Krtap10-28, Krtap10-30, Krtap10-31, Krtap10-32, Krtap10-33, Krtap10-34, Krtap10-35, Krtap10-4, Krtap11-1, Krtap12-1, Krtap12-20, Krtap12-21, Krtap12-22, Krtap12-23, Krtap13, Krtap13-1, Krtap13-20, Krtap13-21, Krtap13-22, Krtap13-23, Krtap13-24, Krtap16-1, Krtap24-1,
Krtap26-1, Krtap27-1, Krtap3-1, Krtap3-2, Krtap3-3, Krtap31-1, Krtap31-2, Krtap31-3, Krtap4-1, Krtap4-13, Krtap4-16, Krtap4-2, Krtap4-20, Krtap4-21, Krtap4-22, Krtap4-23, Krtap4-24, Krtap4-25, Krtap4-26, Krtap4-27, Krtap4-6, Krtap4-7, Krtap4-8, Krtap4-9, Krtap5-25,
Krtap9-1, Krtap9-20, Krtap9-21, Krtap9-22, Krtap9-3, Krtap9-5, Ldlrap1, Lmna, Lmnb1, Lmnb2, Lmntd2, Macf1, Mmp14, Mns1, Mtrr, Myo5a, Narf, Nav2, Ndel1, Ndor1, Nefh, Nefl, Nefm, Nes, Nme1,
Nme2, Nol9, Nr1i2, Nrp1, Padi6, Pcp4, Pfdn5, Phldb2, Pkn2, Pkp2, Plec, Ppl, Prkce, Prph, Rad51, Rtn2, S100a8, S100a9, Sap30bp, Sestd1, Shank2, Slc1a4, Slc1a6, Smarca2, Stn1,
Syce1l, Sync, Syne2, Synm, Tchp, Tlk2, Ttc4, Upp2, Usp10, Vim, Vmac, Zfp131

Set: GOCC_INTERMEDIATE_FILAMENT_CYTOSKELETON
intermediate filament cytoskeleton
Exact source: GO:0045111
